aminopeptidase activity (GO:0004177)
Caenorhabditis elegans, WormEnrichr library GO Molecular Function AutoRIF

Set type: genes linked to the term through PubMed papers that mention both

Genes (16):
- rab-10 (Ras-related protein Rab-10)
- Y67D8C.9 (Aminopeptidase)
- rme-1 (Dynamin-type G domain-containing protein)
- rab-5 (small monomeric GTPase)
- pro-2 (Nucleolar complex protein 2 homolog)
- gly-2 (Alpha-1,6-mannosylglycoprotein 6-beta-N-acetylglucosaminyltransferase)
- dnpp-1 (Aspartyl aminopeptidase)
- app-1 (Xaa-Pro aminopeptidase app-1)
- chat-1 (CDC50 family protein chat-1)
- pam-1 (Puromycin-sensitive aminopeptidase)
- AC3.5 (Aminopeptidase;Aminopeptidase-like protein AC3.5)
- anp-1 (Aminopeptidase)
- ltah-1.2 (Peptidase M1 leukotriene A4 hydrolase/aminopeptidase C-terminal domain-containing protein)
- T16G12.1 (Putative aminopeptidase-2)
- tat-1 (Phospholipid-transporting ATPase tat-1)
- ltah-1.1 (Aminopeptidase ltah-1.1)
